# Dysplastic Nevus

Organism: Homo sapiens
Source: Enrichr library DisGeNET
Set type: genes associated with a disease
Resource: https://www.disgenet.org

Genes (72):
- AMACR (alpha-methylacyl-CoA racemase)
- ARNT (aryl hydrocarbon receptor nuclear translocator)
- BCL2 (BCL2 apoptosis regulator)
- BRAF (B-Raf proto-oncogene, serine/threonine kinase)
- BRCA2 (BRCA2 DNA repair associated)
- BRMS1 (BRMS1 transcriptional repressor and anoikis regulator)
- CCND1 (cyclin D1)
- CD82 (CD82 molecule)
- CDK2 (cyclin dependent kinase 2)
- CDK4 (cyclin dependent kinase 4)
- CDK6 (cyclin dependent kinase 6)
- CDKN1A (cyclin dependent kinase inhibitor 1A)
- CDKN2A (cyclin dependent kinase inhibitor 2A)
- CLDN11 (claudin 11)
- CMM (cutaneous malignant melanoma/dysplastic nevus)
- COL9A1 (collagen type IX alpha 1 chain)
- COL9A2 (collagen type IX alpha 2 chain)
- COL9A3 (collagen type IX alpha 3 chain)
- COMP (cartilage oligomeric matrix protein)
- CTSD (cathepsin D)
- CXCL1 (C-X-C motif chemokine ligand 1)
- EDNRB (endothelin receptor type B)
- EGFR (epidermal growth factor receptor)
- EIF4E (eukaryotic translation initiation factor 4E)
- EPHB2 (EPH receptor B2)
- FBXW7 (F-box and WD repeat domain containing 7)
- FSCN1 (fascin actin-bundling protein 1)
- GNMT (glycine N-methyltransferase)
- GSTM1 (glutathione S-transferase mu 1)
- GSTT1 (glutathione S-transferase theta 1)
- HNRNPK (heterogeneous nuclear ribonucleoprotein K)
- IFN1@ (interferon, type 1, cluster)
- IFNA1 (interferon alpha 1)
- IFNA13 (interferon alpha 13)
- IFNA17 (interferon alpha 17)
- IFNA2 (interferon alpha 2)
- IGFBP7 (insulin like growth factor binding protein 7)
- ING3 (inhibitor of growth family member 3)
- ING4 (inhibitor of growth family member 4)
- KAT5 (lysine acetyltransferase 5)
- LGALS1 (galectin 1)
- LGALS3 (galectin 3)
- LRIT1 (leucine rich repeat, Ig-like and transmembrane domains 1)
- MAPK1 (mitogen-activated protein kinase 1)
- MC1R (melanocortin 1 receptor)
- MIA3 (MIA SH3 domain ER export factor 3)
- MIF (macrophage migration inhibitory factor)
- MIR144 (microRNA 144)
- MIR211 (microRNA 211)
- MT-CO2 (mitochondrially encoded cytochrome c oxidase II)
- NRAS (NRAS proto-oncogene, GTPase)
- PAM (peptidylglycine alpha-amidating monooxygenase)
- PMEL (premelanosome protein)
- PTEN (phosphatase and tensin homolog)
- PTGS2 (prostaglandin-endoperoxide synthase 2)
- RECQL4 (RecQ like helicase 4)
- RTEL1 (regulator of telomere elongation helicase 1)
- SCN8A (sodium voltage-gated channel alpha subunit 8)
- SHCBP1 (SHC binding and spindle associated 1)
- SMARCB1 (SWI/SNF related BAF chromatin remodeling complex subunit B1)
- SOX4 (SRY-box transcription factor 4)
- SPARC (secreted protein acidic and cysteine rich)
- SSX2 (SSX family member 2)
- SSX2B (SSX family member 2B)
- STAT1 (signal transducer and activator of transcription 1)
- STAT3 (signal transducer and activator of transcription 3)
- TERF2 (telomeric repeat binding factor 2)
- TGFA (transforming growth factor alpha)
- TNS4 (tensin 4)
- TP53 (tumor protein p53)
- TRH (thyrotropin releasing hormone)
- XRCC1 (X-ray repair cross complementing 1)
